Gene set: TRIP6
Species: Homo sapiens
Database: Enrichr library BioPlex 2017
Set type: proteins that physically interact with the named protein or belong to its complex
Resource: http://bioplex.hms.harvard.edu/

Genes (29):
- FGL1 (fibrinogen like 1)
- PHYHIP (phytanoyl-CoA 2-hydroxylase interacting protein)
- ZNF384 (zinc finger protein 384)
- LIMD1 (LIM domain containing 1)
- RIPPLY2 (ripply transcriptional repressor 2)
- KLC1 (kinesin light chain 1)
- CCL21 (C-C motif chemokine ligand 21)
- CDKL1 (cyclin dependent kinase like 1)
- OGFOD3 (2-oxoglutarate and iron dependent oxygenase domain containing 3)
- GATA1 (GATA binding protein 1)
- SUN1 (Sad1 and UNC84 domain containing 1)
- WTIP (WT1 interacting protein)
- AJUBA (ajuba LIM protein)
- IGFBP1 (insulin like growth factor binding protein 1)
- KLC4 (kinesin light chain 4)
- ATG7 (autophagy related 7)
- RAB39B (RAB39B, member RAS oncogene family)
- SAFB2 (scaffold attachment factor B2)
- DEF8 (differentially expressed in FDCP 8 homolog)
- LIMS1 (LIM zinc finger domain containing 1)
- PDLIM7 (PDZ and LIM domain 7)
- LRFN4 (leucine rich repeat and fibronectin type III domain containing 4)
- KIF5C (kinesin family member 5C)
- KIF5A (kinesin family member 5A)
- EFL1 (elongation factor like GTPase 1)
- KIF5B (kinesin family member 5B)
- ANKRD55 (ankyrin repeat domain 55)
- LPXN (leupaxin)
- GAPDHS (glyceraldehyde-3-phosphate dehydrogenase, spermatogenic)
